negative regulation of vascular permeability (GO:0043116)
Homo sapiens, miEAA, GO Annotations mature

microRNAs (1):
- hsa-miR-23a-3p
